Organism: Homo sapiens
Source: miEAA, miRPathDB GO Biological process mature

microRNAs (1):
- hsa-miR-145-5p

microRNA set: negative regulation of transcription initiation from RNA polymerase II promoter
